Organism: Sus scrofa
Source: Gene Ontology annotations
Aspect: biological process
Evidence codes: IEA electronic annotation

Genes annotated directly (1):
- HAVCR2 (hepatitis A virus cellular receptor 2): involved in, IEA

GO term: natural killer cell tolerance induction
Tolerance induction of natural killer cells.
Identifier: GO:0002519
Synonyms: NK cell tolerance induction
Parent terms: is a tolerance induction
